Organism: Homo sapiens
Source: Enrichr library Rummagene signatures
Set type: gene sets mined from supplementary tables of open-access papers
Resource: https://rummagene.com/

Labelled up (48):
- ADAM28 (ADAM metallopeptidase domain 28)
- ALDH1L2 (aldehyde dehydrogenase 1 family member L2)
- ANKS1B (ankyrin repeat and sterile alpha motif domain containing 1B)
- ASNS (asparagine synthetase (glutamine-hydrolyzing))
- BLM (BLM RecQ like helicase)
- BMI1 (BMI1 proto-oncogene, polycomb ring finger)
- BRIP1 (BRCA1 interacting DNA helicase 1)
- CCNA2 (cyclin A2)
- CENPE (centromere protein E)
- CENPH (centromere protein H)
- CHML (CHM like Rab escort protein)
- COMMD3-BMI1 (COMMD3-BMI1 readthrough)
- CORIN (corin, serine peptidase)
- CTH (cystathionine gamma-lyase)
- ELOVL6 (ELOVL fatty acid elongase 6)
- FADS1 (fatty acid desaturase 1)
- FAT4 (FAT atypical cadherin 4)
- HES1 (hes family bHLH transcription factor 1)
- IFIT1 (interferon induced protein with tetratricopeptide repeats 1)
- IFIT1B (interferon induced protein with tetratricopeptide repeats 1B)
- KIF15 (kinesin family member 15)
- LRRC37A (leucine rich repeat containing 37A)
- LRRC37A2 (leucine rich repeat containing 37 member A2)
- LRRC37A3 (leucine rich repeat containing 37 member A3)
- LRRC37B (leucine rich repeat containing 37B)
- NOSTRIN (nitric oxide synthase trafficking)
- NR5A2 (nuclear receptor subfamily 5 group A member 2)
- OAS2 (2'-5'-oligoadenylate synthetase 2)
- PAPOLB (poly(A) polymerase beta)
- PCK2 (phosphoenolpyruvate carboxykinase 2, mitochondrial)
- PLK4 (polo like kinase 4)
- PRIM1 (DNA primase subunit 1)
- PRLR (prolactin receptor)
- RBM44 (RNA binding motif protein 44)
- RIGI (RNA sensor RIG-I)
- RNASEH2A (ribonuclease H2 subunit A)
- RRM1 (ribonucleotide reductase catalytic subunit M1)
- SAMD9L (sterile alpha motif domain containing 9 like)
- SLIT2 (slit guidance ligand 2)
- SOX5 (SRY-box transcription factor 5)
- SPEF2 (sperm flagellar and cilia associated 2)
- SSPN (sarcospan)
- STIL (STIL centriolar assembly protein)
- TMEM231 (transmembrane protein 231)
- TYW2 (tRNA wybutosine-synthesizing protein 2)
- WDR76 (WD repeat domain 76)
- YTHDC1 (YTH N6-methyladenosine RNA binding protein C1)
- ZNF880 (zinc finger protein 880)

Gene list: PMC10204300-12967 2023 4173 MOESM1 ESM.xlsx-m6A Regulator Regulated genes-YTHDC1 Up Genes
Study: PMC10204300
